Organism: Mus musculus
Source: Gene Ontology annotations
Aspect: molecular function
Evidence codes: IBA biological aspect of ancestor; IDA direct assay; IEA electronic annotation; IMP mutant phenotype; ISO sequence orthology; ISS sequence or structural similarity

Genes annotated directly (22):
- Appbp2 (amyloid beta precursor protein binding protein 2): enables, IDA (has input Prdm16; part of proteasome-mediated ubiquitin-dependent protein catabolic process; part of negative regulation of beige fat cell differentiation) PMID:35978186; IBA; IEA; ISO
- Armc5 (armadillo repeat containing 5): enables, IDA (has input Srebf1; part of proteasome-mediated ubiquitin-dependent protein catabolic process) PMID:35862218; ISS; IEA; ISO
- Arrdc4 (arrestin domain containing 4): enables, IMP PMID:27462458; IBA; IEA; ISO
- Asb9 (ankyrin repeat and SOCS box-containing 9): enables, IDA (has input Ckb; part of proteasome-mediated ubiquitin-dependent protein catabolic process) PMID:17148442; ISS; IEA; ISO
- Axin1 (axin 1): enables, IMP (part of positive regulation of transforming growth factor beta receptor signaling pathway) PMID:16601693; IEA; ISO
- Btrc (beta-transducin repeat containing protein): enables, IDA (has input Gli2; part of negative regulation of smoothened signaling pathway) PMID:16611981; IBA; IEA; ISO
- Crbn (cereblon): enables, IBA; IEA
- Dcaf13 (DDB1 and CUL4 associated factor 13): enables, IDA PMID:30111536; IDA PMID:31492966; IDA PMID:35178836; IEA; 1 more
- Fbxl2 (F-box and leucine-rich repeat protein 2): enables, IDA (has input Traf1; has input Traf2; has input Traf3; has input Traf4; has input Traf5) PMID:23542741; IEA; ISO
- Fbxo3 (F-box protein 3): enables, IDA (has input Fbxl2; part of SCF-dependent proteasomal ubiquitin-dependent protein catabolic process) PMID:23542741; IEA; ISO
- Fbxo4 (F-box protein 4): enables, IDA (has input Fxr1; part of protein K48-linked ubiquitination; part of ubiquitin-dependent protein catabolic process) PMID:29142209; IEA; ISO
- Fbxw8 (F-box and WD-40 domain protein 8): enables, IDA (has input Irs1; part of cellular response to insulin stimulus; part of ubiquitin-dependent protein catabolic process) PMID:23142081; ISS; IEA; ISO
- Fem1b (fem 1 homolog b): enables, IDA (has input Fnip1; part of ubiquitin-dependent protein catabolic process via the C-end degron rule pathway) PMID:34562363; ISS; IBA; IEA; 1 more
- Herpud1 (homocysteine-inducible, endoplasmic reticulum stress-inducible, ubiquitin-like domain member 1): enables, IMP (has input Ncstn; has input Vcp) PMID:21600962
- Klhl25 (kelch-like 25): enables, IDA (has input Acly) PMID:34491895; IBA; IEA; ISO
- Paqr3 (progestin and adipoQ receptor family member III): enables, IDA (has input Huwe1; has input Ppara; occurs in hepatocyte) PMID:29331071; IDA (has input Pparg; has input Stub1; occurs in macrophage) PMID:35710596
- Pdcd6 (programmed cell death 6): enables, IEA
- Pef1 (penta-EF hand domain containing 1): enables, ISS; IEA
- Pnkp (polynucleotide kinase 3'- phosphatase): enables, IDA (has input UniProtKB:Q13426; positively regulates double-strand break repair via nonhomologous end joining) PMID:26774286
- Skp2 (S-phase kinase-associated protein 2): enables, IDA (has input Nbn; part of protein K63-linked ubiquitination; part of positive regulation of double-strand break repair via homologous recombination) PMID:22464731; IBA; IEA; ISO
- Socs7 (suppressor of cytokine signaling 7): enables, IDA (has input Dab1; part of proteasome-mediated ubiquitin-dependent protein catabolic process; part of regulation of neuron migration) PMID:24210661
- Wdr77 (WD repeat domain 77): enables, IDA (has input Irgm1; part of ubiquitin-dependent protein catabolic process; part of protein ubiquitination) PMID:35197566

Genes annotated directly: enables, IEA; ISO (19):
- Rhobtb2 (Rho-related BTB domain containing 2)
- Fbxl4 (F-box and leucine-rich repeat protein 4)
- Cdc20 (cell division cycle 20)
- Ubr4 (ubiquitin protein ligase E3 component n-recognin 4)
- Ccnf (cyclin F)
- Fbxo28 (F-box protein 28)
- Smad7 (SMAD family member 7)
- Smad6 (SMAD family member 6)
- Znrd2 (zinc ribbon domain containing 2)
- Fbxo24 (F-box protein 24)
- Kctd13 (potassium channel tetramerisation domain containing 13)
- Trim55 (tripartite motif-containing 55)
- Skp1 (S-phase kinase-associated protein 1)
- Kctd10 (potassium channel tetramerisation domain containing 10)
- Fbxo32 (F-box protein 32)
- Fbxo7 (F-box protein 7)
- Tnfaip1 (tumor necrosis factor, alpha-induced protein 1 (endothelial))
- Fzr1 (fizzy and cell division cycle 20 related 1)
- Sel1l (sel-1 suppressor of lin-12-like (C. elegans))

Genes annotated directly: enables, ISS; IBA; ISO (4):
Fbxw7, Fem1a, Fem1al, Vhl

Genes annotated directly: enables, IBA (70):
Asb1, Asb14, Asb16, Asb18, Ccin, Enc1, Fbxl12, Fbxl17, Fbxl21, Fbxl22, Fbxl3, Fbxl6, Fbxl8, Fbxo10, Fbxo22, Fbxo48, Fbxw4, Gan, Ipp, Ivns1abp, Kbtbd12, Kbtbd3, Kbtbd6, Kbtbd7, Kbtbd8,
Klhl1, Klhl10, Klhl11, Klhl12, Klhl13, Klhl17, Klhl18, Klhl20, Klhl21, Klhl23, Klhl24, Klhl26, Klhl28, Klhl29, Klhl30, Klhl32, Klhl35, Klhl36, Klhl38, Klhl4, Klhl40, Klhl41, Klhl7, Klhl8, Klhl9,
Lrrc75a, Oog1, Oog2, Oog3, Pramel1, Pramel14, Pramel18, Pramel22, Pramel23, Pramel25, Pramel26, Pramel29, Pramel33, Pramel35, Pramel38, Pramel42, Pramel45, Pramel47, Pramel51, Pramel7

Genes annotated directly: enables, ISO (9):
- Pramel5 (PRAME like 5)
- Pramel13 (PRAME like 13)
- Pramel20 (PRAME like 20)
- Pramel12 (PRAME like 12)
- Fbxo44 (F-box protein 44)
- Kctd17 (potassium channel tetramerisation domain containing 17)
- Kif12 (kinesin family member 12)
- Suv39h2 (suppressor of variegation 3-9 2)
- Pramel32 (PRAME like 32)

Genes annotated directly: enables, ISS; ISO (5):
- Zswim8 (zinc finger SWIM-type containing 8)
- Ankrd9 (ankyrin repeat domain 9)
- Fbxw11 (F-box and WD-40 domain protein 11)
- Socs2 (suppressor of cytokine signaling 2)
- Klhdc3 (kelch domain containing 3)

Genes annotated directly: enables, IBA; IEA; ISO (13):
Det1, Ercc8, Fbxo38, Fbxo42, Fbxo45, Fbxo9, Kbtbd2, Keap1, Klhl22, Klhl6, Lztr1, Sh3bgrl, Spsb2

Genes annotated directly: enables, ISS; IEA; ISO (11):
- Asb11 (ankyrin repeat and SOCS box-containing 11)
- Dcaf1 (DDB1 and CUL4 associated factor 1)
- Dcaf12 (DDB1 and CUL4 associated factor 12)
- Fbxo31 (F-box protein 31)
- Fbxo46 (F-box protein 46)
- Klhdc1 (kelch domain containing 1)
- Klhdc10 (kelch domain containing 10)
- Klhdc2 (kelch domain containing 2)
- Lrrc58 (leucine rich repeat containing 58)
- Pcmtd1 (protein-L-isoaspartate (D-aspartate) O-methyltransferase domain containing 1)
- Trpc4ap (transient receptor potential cation channel, subfamily C, member 4 associated protein)

Genes annotated directly: enables, ISS; IBA; IEA; ISO (14):
- Klhl3 (kelch-like 3)
- Fbxo11 (F-box protein 11)
- Klhl15 (kelch-like 15)
- Rab40c (Rab40C, member RAS oncogene family)
- Spsb3 (splA/ryanodine receptor domain and SOCS box containing 3)
- Cdk5rap3 (CDK5 regulatory subunit associated protein 3)
- Spsb1 (splA/ryanodine receptor domain and SOCS box containing 1)
- Spsb4 (splA/ryanodine receptor domain and SOCS box containing 4)
- Klhl2 (kelch-like 2, Mayven)
- Rab40b (Rab40B, member RAS oncogene family)
- Ambra1 (autophagy/beclin 1 regulator 1)
- Fem1c (fem 1 homolog c)
- Asb7 (ankyrin repeat and SOCS box-containing 7)
- Arrdc1 (arrestin domain containing 1)

Genes annotated directly: enables, IBA; ISO (16):
Pramel44, Fbxl19, Pramel40, Pramel41, Pramel43, Pramel15, Pramel19, Pramel24, Pramel53, Pramel28, Pramel16, Pramel30, Pramel11, Pramel21, Pramel46, Pramel31

GO term: ubiquitin-like ligase-substrate adaptor activity
The binding activity of a molecule that brings together a ubiquitin-like ligase (including ubiquitin ligase and UFM1 ligase) and its substrate. Usually mediated by F-box BTB/POZ domain proteins.
Identifier: GO:1990756
Synonyms: protein binding, bridging involved in substrate recognition for ubiquitination; ubiquitin ligase substrate adaptor
Parent terms: is a enzyme-substrate adaptor activity
